# dilated cardiomyopathy 1KK

Organism: Xenopus tropicalis
Source: Alliance of Genome Resources disease annotations
Evidence codes: IEA electronic annotation

A dilated cardiomyopathy that has material basis in mutation in the MYPN gene on chromosome 10q21.

Associated genes (1):
- mypn (myopalladin): implicated via orthology, IEA based on MYPN (Hsa)

Identifier: DOID:0110445
Synonyms: CMD1KK
Parent terms: is a autosomal dominant disease; is a dilated cardiomyopathy
